# cGMP catabolic process

Organism: Xenopus tropicalis
Source: Gene Ontology annotations
Aspect: biological process
Evidence codes: IBA biological aspect of ancestor

The chemical reactions and pathways resulting in the breakdown of cyclic GMP, guanosine 3',5'-phosphate.

Genes annotated directly (3):
- pde2a (phosphodiesterase 2A): involved in, IBA
- pde9a (phosphodiesterase 9A): involved in, IBA
- pde9al (phosphodiesterase 9A like): involved in, IBA

Identifier: GO:0046069
Synonyms: cGMP breakdown; cGMP catabolism; cGMP degradation
Parent terms: is a purine ribonucleotide catabolic process; is a cyclic nucleotide catabolic process; is a cGMP metabolic process
